Organism: Homo sapiens
Source: Enrichr library Rummagene signatures
Set type: gene sets mined from supplementary tables of open-access papers
Resource: https://rummagene.com/

Labelled up (159):
AJM1, AMBN, AMPH, ANKRD1, ANXA1, AP5S1, ARHGAP45, ARL4C, ARMC5, ASPRV1, BCAR1, BCLAF1, BEND3, BMP2, BNIP2, BRPF3, CALCA, CAMK2B, CBX6, CCDC97, CCN1, CCN2, CD44, CDYL2, CNN1,
CPLX2, CREBBP, CRTAC1, DHX37, DLGAP3, DNAJA1, DOHH, DPH2, EMILIN1, EPC2, EPHA10, ETS1, ETV5, FAM222A, FAM89B, FLNA, FLRT2, FNDC1, FOSB, FOXD4, FOXD4L1, FOXD4L3, FOXD4L4, FOXD4L5, FOXD4L6,
GABBR2, GNA11, GNAO1, GNG13, H1-2, H2AC4, H2AC8, H2AX, HCN4, HMOX1, HOXA3, HOXA5, HOXA6, HSBP1L1, HSPB8, IFIT3, IGF2, ILDR2, ISM1, KCNC3, KCNJ14, KEAP1, KLF2, LANCL2, MAGEB1,
MAGEB2, MAGEB4, MASP2, MBD3, MEPCE, MFAP4, MLXIP, MSX2, MTSS2, NAP1L2, NCOA5, NEXMIF, NMNAT2, NOXO1, NPB, NPTXR, NRBP1, OLFM1, OSTN, PCBP3, PGAM2, PHEX, PRR22, PTAFR, RAB22A,
RAB3C, RAI2, RBFOX3, RBM14, RBM14-RBM4, RBM19, RCBTB2, RNF145, RRS1, SAMD11, SAP30L, SCN3B, SETD1B, SLC35D1, SLC6A17, SMAD6, SMAD7, SMPD1, SNX19, SRSF6, STAG1, SYDE1, SYN1, SYT14, TAGLN,
TENT4B, TMEM179, TMEM200C, TNIP2, TOR4A, TPH1, TRMT61A, TSSK2, TUBB4B, UNC13A, UNKL, UTP20, VASN, WNT3A, WNT9A, ZBTB18, ZFTA, ZIC5, ZIK1, ZMYND11, ZNF124, ZNF136, ZNF418, ZNF419, ZNF45,
ZNF471, ZNF503, ZNF551, ZNF644, ZNF670, ZNF773, ZNF777, ZNF780A, ZNF780B

Gene set: PMC7673140-41467 2020 19575 MOESM4 ESM.xlsx-Data S1b-List Of 230 Commonly Up-Regulated Genes Log2FC 0 58 In LV-shGLI1 And LV-shSOX2 Cells FDR 0 1
Study: PMC7673140
